microRNA set: GO0001662 behavioral fear response
Species: Rattus norvegicus
Database: miEAA, miRWalk GO mature

microRNAs (5):
rno-miR-1-3p, rno-miR-132-3p, rno-miR-15b-5p, rno-miR-16-5p, rno-miR-34a-5p
